zymogen granule membrane
Macaca mulatta, Gene Ontology annotations

The lipid bilayer surrounding a zymogen granule.

Identifier: GO:0042589
Parent terms: is a secretory granule membrane; part of zymogen granule
Aspect: cellular component
Evidence codes: IEA electronic annotation

Genes annotated directly: located in, IEA (10):
ANXA4, CUZD1, PNLIPRP2, SCAMP1, SLC30A2, STX3, STXBP2, SYCN, TMED10, VAMP8
